Relations of Homo sapiens QTRT2 in curated interaction databases, through Pathway Commons

QTRT2 interacts with ADAT1 (BioGRID) [PMID 35831314]; ADGRG2 (HPRD) [PMID 15174051]; ADRA1B (HPRD) [PMID 15174051]; AGA (HPRD) [PMID 15174051]; AHSG (HPRD) [PMID 15174051]; ALB (IntAct/BioGRID/HPRD) [PMID 15174051]; AMPD3 (HPRD) [PMID 15174051]; AP1M1 (HPRD) [PMID 15174051]; AP4E1 (HPRD) [PMID 15174051]; APOA1 (HPRD) [PMID 15174051]; APOA2 (HPRD) [PMID 15174051]; APOA4 (HPRD) [PMID 15174051]; APOC1 (HPRD) [PMID 15174051]; APOC2 (HPRD) [PMID 15174051]; APOC3 (HPRD) [PMID 15174051]; APOE (HPRD) [PMID 15174051]; ATM (HPRD) [PMID 15174051]; BBC3 (HPRD) [PMID 15174051]; BCAR1 (BioGRID) [PMID 33001583]; BDH1 (IntAct/BioGRID) [PMID 27173435]; BRD1 (BioGRID) [PMID 31753913]; CABLES1 (HPRD) [PMID 15174051]; CAMTA1 (HPRD) [PMID 15174051]; CDC45 (HPRD) [PMID 15174051]; CDCP1 (HPRD) [PMID 15174051].
QTRT2 interacts with CEP44 (HPRD) [PMID 15174051]; CFB (HPRD) [PMID 15174051]; CFD (HPRD) [PMID 15174051]; CFH (HPRD) [PMID 15174051]; CHKB (HPRD) [PMID 15174051]; CLCA2 (HPRD) [PMID 15174051]; CLU (IntAct) [PMID 31413325]; CNOT1 (HPRD) [PMID 15174051]; COX8A (BioGRID) [PMID 34079125]; CRB1 (HPRD) [PMID 15174051]; CROT (HPRD) [PMID 15174051]; CST3 (HPRD) [PMID 15174051]; CTSL (HPRD) [PMID 15174051]; CUL3 (BioGRID) [PMID 35563538]; DCD (HPRD) [PMID 15174051]; DERL1 (HPRD) [PMID 15174051]; DGKG (HPRD) [PMID 15174051]; DICER1 (HPRD) [PMID 15174051]; DMD (HPRD) [PMID 15174051]; DOK3 (BioGRID) [PMID 33961781]; EGLN3 (BioGRID) [PMID 26972000]; F2 (HPRD) [PMID 15174051]; F7 (HPRD) [PMID 15174051]; FGA (HPRD) [PMID 15174051]; FN1 (HPRD) [PMID 15174051].
QTRT2 interacts with GABBR1 (HPRD) [PMID 15174051]; GARIN5B (HPRD) [PMID 15174051]; GCN1 (HPRD) [PMID 15174051]; GFAP (HPRD) [PMID 15174051]; GJC2 (HPRD) [PMID 15174051]; GRAP2 (HPRD) [PMID 15174051]; GSN (HPRD) [PMID 15174051]; GTPBP1 (BioGRID) [PMID 29395067]; HNF4A (BIND) [PMID 14988562]; HP (HPRD) [PMID 15174051]; HPX (HPRD) [PMID 15174051]; HSCB (IntAct/BioGRID) [PMID 28380382]; HSPA8 (BioGRID) [PMID 32687490]; IGDCC4 (HPRD) [PMID 15174051]; IGHA1 (IntAct) [PMID 15174051]; IGHG1 (IntAct/HPRD) [PMID 15174051]; IGKC (HPRD) [PMID 15174051]; ISG15 (BioGRID) [PMID 16009940]; ITGA2 (HPRD) [PMID 15174051]; ITGB5 (HPRD) [PMID 15174051]; ITIH1 (HPRD) [PMID 15174051]; JARID2 (HPRD) [PMID 15174051]; KCNMA1 (HPRD) [PMID 15174051]; KLK3 (HPRD) [PMID 15174051]; KRT1 (HPRD) [PMID 15174051].
QTRT2 interacts with KRT10 (HPRD) [PMID 15174051]; KRT13 (HPRD) [PMID 15174051]; KRT14 (HPRD) [PMID 15174051]; KRT16 (HPRD) [PMID 15174051]; KRT5 (HPRD) [PMID 15174051]; KRT6A (HPRD) [PMID 15174051]; KRT6B (HPRD) [PMID 15174051]; KRT9 (HPRD) [PMID 15174051]; LAT (HPRD) [PMID 15174051]; LDB3 (HPRD) [PMID 15174051]; MIA2 (HPRD) [PMID 15174051]; MTARC1 (IntAct/BioGRID) [PMID 27173435]; MYL4 (HPRD) [PMID 15174051]; NCOA3 (HPRD) [PMID 15174051]; NLRC4 (HPRD) [PMID 15174051]; NPHS1 (HPRD) [PMID 15174051]; OBSL1 (HPRD) [PMID 15174051]; OPTN (BioGRID) [PMID 33545068]; OR2T6 (HPRD) [PMID 15174051]; OR3A2 (HPRD) [PMID 15174051]; OR8D2 (HPRD) [PMID 15174051]; P2RY6 (IntAct/BioGRID) [PMID 30833792]; PALB2 (HPRD) [PMID 15174051]; PCDH1 (HPRD) [PMID 15174051]; PCED1B (HPRD) [PMID 15174051].
QTRT2 interacts with PDE4B (HPRD) [PMID 15174051]; PDZRN4 (HPRD) [PMID 15174051]; PEG3 (HPRD) [PMID 15174051]; PF4V1 (HPRD) [PMID 15174051]; PGM3 (IntAct/BioGRID) [PMID 27173435]; PLA2G4F (HPRD) [PMID 15174051]; PLAG1 (HPRD) [PMID 15174051]; PLEKHA4 (BioGRID) [PMID 31091453]; POU6F2 (HPRD) [PMID 15174051]; PPBP (HPRD) [PMID 15174051]; PRG4 (HPRD) [PMID 15174051]; PRKN (BioGRID) [PMID 35256949]; PRSS3 (HPRD) [PMID 15174051]; PTPN9 (BioGRID) [PMID 28675297]; QTRT1 (BioGRID) [PMID 26344197]; RANBP2 (HPRD) [PMID 15174051]; RANBP3 (HPRD) [PMID 15174051]; RESF1 (HPRD) [PMID 15174051]; RLF (HPRD) [PMID 15174051]; RYR2 (HPRD) [PMID 15174051]; SACS (HPRD) [PMID 15174051]; SCAF1 (HPRD) [PMID 15174051]; SCN5A (HPRD) [PMID 15174051]; SEC61B (HPRD) [PMID 15174051]; SEMA6C (HPRD) [PMID 15174051].
QTRT2 interacts with SERPING1 (HPRD) [PMID 15174051]; SETX (HPRD) [PMID 15174051]; SGO2 (HPRD) [PMID 15174051]; SH3BP5 (HPRD) [PMID 15174051]; SLA2 (HPRD) [PMID 15174051]; SLC1A5 (HPRD) [PMID 15174051]; SLC25A13 (HPRD) [PMID 15174051]; SLC9A8 (HPRD) [PMID 15174051]; SNX21 (BioGRID) [PMID 33961781]; SORBS3 (HPRD) [PMID 15174051]; SPAST (HPRD) [PMID 15174051]; SPATA31A7 (HPRD) [PMID 15174051]; SPHK1 (BioGRID) [PMID 33961781]; ST13 (HPRD) [PMID 15174051]; TFPT (BioGRID) [PMID 33961781]; THRAP3 (HPRD) [PMID 15174051]; THUMPD1 (BioGRID) [PMID 33961781]; TIAM1 (HPRD) [PMID 15174051]; TLN2 (HPRD) [PMID 15174051]; TMEM115 (HPRD) [PMID 15174051]; TNIP2 (BioGRID) [PMID 27609421]; TRAPPC11 (HPRD) [PMID 15174051]; TRIM67 (BioGRID) [PMID 36215168]; TSC22D1 (HPRD) [PMID 15174051]; TTN (HPRD) [PMID 15174051].
QTRT2 interacts with TTPAL (HPRD) [PMID 15174051]; TTR (HPRD) [PMID 15174051]; WAC (BioGRID) [PMID 22939629]; WEE2-AS1 (BioGRID) [PMID 36168628]; ZNF232 (HPRD) [PMID 15174051]; ZNF292 (HPRD) [PMID 15174051].
QTRT2 is affected by zinc(2+) (IntAct) [PMID 14681455, 20354154, 33658722].
QTRT2 is in a complex with QTRT1 (IntAct) [PMID 14681455, 20354154, 33658722].